Organism: Homo sapiens
Source: Enrichr library Rare Diseases AutoRIF Gene Lists
Set type: genes associated with a disease
Resource: https://amp.pharm.mssm.edu/geneshot/

Genes (237):
PNKP, FMR1, CLPP, CDH2, TGFA, KIT, SMAD4, CHM, GAL, STS, MT-ATP6, MITF, SNUPN, ABR, FAS, POLE, USH1G, POU3F4, PKHD1, MYO3A, NMNAT1, PLXNA4, CRADD, BBS7, TRIOBP,
CGA, TECTA, CNGB3, COQ8B, RD3, COQ8A, ABHD12, OTOF, COL4A3, GJB6, PAPPA, PCNA, TG, MAGI1, MYO5B, CNTF, POU4F3, BOK, ERG, HSD17B4, ABCA4, NOTCH2, USH2A, SIX1, FBN1,
CDHR5, SNAI2, CLRN1, MPG, CHD8, ADAMTS2, GBX2, SNAP25, LRPPRC, POLG, CXADR, ATP2B2, TUB, RHOA, COQ4, COQ6, FLVCR1, VEZT, PEX26, EDN3, C19orf12, NSF, TANK, ARL13B, CEP78,
SLC26A4, GUCA1A, CIC, STAR, AIDA, TMPRSS3, PEX14, TGFB2, ADGRV1, EML2, GPI, KIF7, PDSS2, STRC, ACTG1, DCT, KERA, SNIP1, GJD4, PDSS1, SLIT3, MBP, PDZD7, INS, PDC,
PEX1, POLR1D, RPGR, TECTB, COQ2, PDE6B, WDR19, MAGI2, BBS1, FZD4, EEF1A1, LCA5, CACNA1D, PCDH15, CEP250, POLR1C, KIF5A, POMC, ALMS1, GJB2, GIP, PRPS1, SLC19A2, NR2E3, RHO,
SOX10, PDF, LRRC18, MYO15A, OMP, COIL, DCN, PKD2, SHH, ESRRG, PEX6, BSND, LARS2, COL4A5, REN, OPA1, RPE65, KCNQ1, CAV1, MYO5A, GATA3, NPHP1, CACNG2, BAD, RIMS1,
CDK10, KANSL1, MYO7A, OTOA, TULP4, CRB1, F7, RCVRN, PCARE, CNGA1, DHDDS, DLG1, HARS2, CDH23, TULP1, GSDME, NRP1, TRIO, BRCA1, USH1C, VPS13B, SLC6A3, MAL, HARS1, HRK,
EDNRB, NEB, ITGA8, CERKL, WFS1, KCNJ11, RDX, FSD1, COCH, CHD7, GAN, RPE, F2, HBB, XG, PRKN, BROX, TUBGCP6, PRPH2, CIB2, KCNV2, CDHR1, NDP, CYP1A2, SLA,
RS1, C3, F8, NRL, YARS1, ESRRB, ABCC8, SYT1, CACNA1F, LUM, SEMA3E, GNAT1, COL9A1, SLC4A7, ABO, CASP3, TMC1, SLC26A5, MYO6, ROBO1, BRCA2, RAB8A, PROM1, FAM161A, EGF,
RET, COQ9, TULP3, WHRN, NEK2, ARL6, RP1, PRPH, BRAT1, EYS, CD2, GNAT2

Set: Retinitis pigmentosa-deafness syndrome
